Disease: autosomal dominant intellectual developmental disorder 69
Species: Danio rerio
Database: Alliance of Genome Resources disease annotations
Description: An autosomal dominant intellectual developmental disorder characterized by developmental delay with variably impaired intellectual development that has material basis in heterozygous mutation in the LMAN2L gene on chromosome 2q11.
Identifier: DOID:0061042
Synonyms: autosomal dominant mental retardation 69; MRD69
Parent terms: is a autosomal dominant intellectual developmental disorder
Evidence codes: IEA electronic annotation

Associated genes (2):
- lman2la (lectin, mannose binding 2 like a): implicated via orthology, IEA based on LMAN2L (Hsa)
- lman2lb (lectin, mannose binding 2 like b): implicated via orthology, IEA based on LMAN2L (Hsa)
